Organism: Homo sapiens
Source: Probes & Drugs

Targets (15):
- ALDH1A1 (aldehyde dehydrogenase 1 family member A1): biochemical pActivity 4.8
- ALOX15 (arachidonate 15-lipoxygenase): biochemical pActivity 5.5
- APEX1 (apurinic/apyrimidinic endodeoxyribonuclease 1): biochemical pActivity 4.6
- CYP1A2 (cytochrome P450 family 1 subfamily A member 2): biochemical pActivity 6.5
- CYP3A4 (cytochrome P450 family 3 subfamily A member 4): biochemical pActivity 5.3
- FFP: biochemical pActivity 4.1
- HSD17B10 (hydroxysteroid 17-beta dehydrogenase 10): biochemical pActivity 4.8
- KDM4E (lysine demethylase 4E): biochemical pActivity 5.0
- KMT2A (lysine methyltransferase 2A): biochemical pActivity 4.4
- LEF: biochemical pActivity 4.9
- MAPK1 (mitogen-activated protein kinase 1): biochemical pActivity 4.8
- MAPT (microtubule associated protein tau): biochemical pActivity 4.95
- MEN1 (menin 1): biochemical pActivity 4.4
- RORC (RAR related orphan receptor C): biochemical pActivity 4.95
- THRB (thyroid hormone receptor beta): biochemical pActivity 4.6

Compound: CY 208-243
